Organism: Homo sapiens
Source: Human Phenotype Ontology gene annotations

Genes with this phenotype in their diseases (4):
- EDA (ectodysplasin A): X-linked hypohidrotic ectodermal dysplasia (OMIM:305100, 1/1)
- EDAR (ectodysplasin A receptor): ectodermal dysplasia 10B, hypohidrotic/hair/tooth type, autosomal recessive (OMIM:224900, 1/1)
- EDARADD (EDAR associated via death domain): ectodermal dysplasia 10B, hypohidrotic/hair/tooth type, autosomal recessive (OMIM:224900, 1/1)
- KIF15 (kinesin family member 15): 21q22.11q22.12 microdeletion syndrome (ORPHA:261323, occasional)

Phenotype: Periorbital hyperpigmentation
Increased pigmentation of the skin in the region surrounding the orbit of the eye.
Identifier: HP:0001106
Synonyms: Dark circles around the eyes; Dark circles under the eyes; Darkening around the eyes; Idiopathic cutaneous hyperchromia at the orbital region; Infraorbital pigmentation; Periorbital melanosis
Parent terms: is a Abnormality of the periorbital region; is a Abnormal skin pigmentation
